CWF19L2
Homo sapiens, Enrichr library BioPlex 2017

Set type: proteins that physically interact with the named protein or belong to its complex
Resource: http://bioplex.hms.harvard.edu/

Genes (16):
- SNRPA1 (small nuclear ribonucleoprotein polypeptide A')
- TSSC4 (tumor suppressing subtransferable candidate 4)
- SNRPN (small nuclear ribonucleoprotein polypeptide N)
- WDR83 (WD repeat domain 83)
- SNRPG (small nuclear ribonucleoprotein polypeptide G)
- SYF2 (SYF2 pre-mRNA splicing factor)
- ELAVL2 (ELAV like RNA binding protein 2)
- NEU2 (neuraminidase 2)
- MAGEE1 (MAGE family member E1)
- PRPF19 (pre-mRNA processing factor 19)
- SNRPF (small nuclear ribonucleoprotein polypeptide F)
- PLRG1 (pleiotropic regulator 1)
- PPIE (peptidylprolyl isomerase E)
- FGL1 (fibrinogen like 1)
- USB1 (U6 snRNA biogenesis phosphodiesterase 1)
- SNRPE (small nuclear ribonucleoprotein polypeptide E)
